# negative regulation of glucose mediated signaling pathway

Organism: Candidozyma auris
Source: Gene Ontology annotations
Aspect: biological process
Evidence codes: IEA electronic annotation

Any process that stops, prevents or reduces the frequency, rate or extent of glucose mediated signaling pathway.

Genes annotated directly (2):
- B9J08_000288: acts upstream of or within, IEA
- MKC1 (mitogen-activated serine/threonine-protein kinase SLT2): acts upstream of or within, IEA

Further genes annotated to more specific terms (2):
B9J08_000729, PDE1

Identifier: GO:1902660
Synonyms: down regulation of glucose mediated signaling pathway; down regulation of glucose mediated signalling; down-regulation of glucose mediated signaling pathway; down-regulation of glucose mediated signalling; downregulation of glucose mediated signaling pathway; downregulation of glucose mediated signalling
Parent terms: is a negative regulation of signal transduction; is a regulation of glucose mediated signaling pathway
Regulates: negatively regulates glucose mediated signaling pathway
Child terms with annotated genes: negative regulation of adenylate cyclase-activating glucose-activated G protein-coupled receptor signaling pathway (2)
